microRNA set: GO0003945 n acetyllactosamine synthase activity
Species: Homo sapiens
Database: miEAA, miRWalk GO mature

microRNAs (16):
- hsa-miR-484
- hsa-miR-155-5p
- hsa-miR-128-3p
- hsa-miR-124-3p
- hsa-miR-92a-3p
- hsa-miR-96-5p
- hsa-miR-98-5p
- hsa-miR-125b-5p
- hsa-miR-34a-5p
- hsa-miR-20a-5p
- hsa-miR-1-3p
- hsa-miR-122-5p
- hsa-miR-16-5p
- hsa-miR-18a-5p
- hsa-miR-15b-5p
- hsa-miR-221-3p
